Signature: StemCell_Song06_74genes
Species: Homo sapiens
Database: GeneSigDB
Description: Supplement Table II: Genes that are down-regulated during differentiation and up-regulated during dedifferentiation by at least 2-fold (p<0.05) in multiple mesenchymal lineages (“Stemness genes”) *  genes encoding cell surface proteins and receptors †  DAVID annotation
Tissue: Stem Cell
Study organism: Human
Platform: Affymetrix human genome U133 (HG-U133A and HG-133B)
Source paper: PMID 16574750, SuppTable21

Genes (58):
- AMIGO2 (adhesion molecule with Ig like domain 2)
- ATP8B1 (ATPase phospholipid transporting 8B1)
- BDNF (brain derived neurotrophic factor)
- BGN (biglycan)
- CCL2 (C-C motif chemokine ligand 2)
- CDH2 (cadherin 2)
- CLDN1 (claudin 1)
- COL15A1 (collagen type XV alpha 1 chain)
- CRIM1 (cysteine rich transmembrane BMP regulator 1)
- DAB2 (DAB adaptor protein 2)
- DACT1 (dishevelled binding antagonist of beta catenin 1)
- DLC1 (DLC1 Rho GTPase activating protein)
- EFEMP1 (EGF-like fibulin extracellular matrix protein 1)
- ENO2 (enolase 2)
- EXT1 (exostosin glycosyltransferase 1)
- GATA6 (GATA binding protein 6)
- HSPG2 (heparan sulfate proteoglycan 2)
- IL6 (interleukin 6)
- INHBA (inhibin subunit beta A)
- ITGA11 (integrin subunit alpha 11)
- JAG1 (jagged canonical Notch ligand 1)
- JAM2 (junctional adhesion molecule 2)
- KRTAP1-5 (keratin associated protein 1-5)
- MAP2K3 (mitogen-activated protein kinase kinase 3)
- MEST (mesoderm specific transcript)
- MN1 (MN1 proto-oncogene, transcriptional regulator)
- MSC (musculin)
- NREP (neuronal regeneration related protein)
- NT5E (5'-nucleotidase ecto)
- NTN4 (netrin 4)
- PIEZO2 (piezo type mechanosensitive ion channel component 2)
- PXDC1 (PX domain containing 1)
- RAB3B (RAB3B, member RAS oncogene family)
- RBM24 (RNA binding motif protein 24)
- RGS4 (regulator of G protein signaling 4)
- RIT1 (Ras like without CAAX 1)
- SCRN1 (secernin 1)
- SERPINE1 (serpin family E member 1)
- SLC22A3 (solute carrier family 22 member 3)
- SLC8A1 (solute carrier family 8 member A1)
- SMURF2 (SMAD specific E3 ubiquitin protein ligase 2)
- SOCS2 (suppressor of cytokine signaling 2)
- SOCS5 (suppressor of cytokine signaling 5)
- SPAG4 (sperm associated antigen 4)
- SYNJ2 (synaptojanin 2)
- SYTL2 (synaptotagmin like 2)
- THBS1 (thrombospondin 1)
- THY1 (Thy-1 cell surface antigen)
- TM4SF1 (transmembrane 4 L six family member 1)
- TM4SF20 (transmembrane 4 L six family member 20)
- TMEM47 (transmembrane protein 47)
- TNFRSF11B (TNF receptor superfamily member 11b)
- TPM1 (tropomyosin 1)
- TSPAN2 (tetraspanin 2)
- UCHL1 (ubiquitin C-terminal hydrolase L1)
- UGCG (UDP-glucose ceramide glucosyltransferase)
- USP53 (ubiquitin specific peptidase 53)
- VLDLR (very low density lipoprotein receptor)
